# vacuole organization

Organism: Canis lupus familiaris
Source: Gene Ontology annotations
Aspect: biological process
Evidence codes: IBA biological aspect of ancestor; IEA electronic annotation

A process that is carried out at the cellular level which results in the assembly, arrangement of constituent parts, or disassembly of a vacuole.

Genes annotated directly (2):
- VPS11 (VPS11 core subunit of CORVET and HOPS complexes): involved in, IBA; IEA
- VPS4A (vacuolar protein sorting 4 homolog A): involved in, IBA; IEA

Genes annotated directly: involved in, IEA (7):
VPS54, NPR2, VPS16, ATF2, RUFY4, VPS18, VPS4B

Further genes annotated to more specific terms (113):
IFGGC1 FHIP1B LAMTOR1 ARL8B ATG4B ATG13 RAB38 NSFL1C TRIM32 DNAJC16 TCIRG1 ATG16L1 LYST RAB7A RAB7B WIPI1 HOOK2 IRGQ CORO1A GABARAP ATG2A STBD1 AP4M1 OSBPL9 ULK1
LRBA LRRK2 A0A8I3N0G2 BNIP3 HOOK3 ELAPOR1 RB1CC1 PDZD8 ATG4C CLN5 RAB33B ATP13A2 RAB33A ATG9B GBA1 ULK2 CLN3 A0A8I3NK50 ACP2 ABCA1 AKTIP CLVS2 PIKFYVE TMEM41B ATG16L2
PIK3C3 LOC481472 MAP1LC3C RETREG3 MYO7A RETREG2 IFGGB2 VMP1 TMEM106B ATG7 TPCN2 EMC6 HOOK1 ATP10B RAB19 ATP2A2 ATG3 ATG14 ATG9A ARF5 A0A8I3NKE3 ULK3 ATG5 STX12 ATG101
ATG4D RAB39A BECN1 CLN6 A0A8I3N7J8 TFEB CHMP3 TFE3 LOC100684769 ZFYVE26 RAB23 GAA RAB32 ATG12 SMURF1 RAB1A CLVS1 ATG2B LOC119865231 ACP4 TP53INP2 SNAPIN AMBRA1 WIPI2 RAB20
PACS2 WDR45B UBQLN1 BECN2 ATG10 GNPTAB RAB29 UBXN2B OSBPL11 OSBPL10 TP53INP1 ATG4A YKT6

Identifier: GO:0007033
Synonyms: vacuole organisation
Parent terms: is a organelle organization
Child terms with annotated genes: lytic vacuole organization (45); vacuole fusion (2); autophagosome organization (71)
